microRNA set: protein import into peroxisome matrix, receptor recycling (GO:0016562)
Species: Homo sapiens
Database: miEAA, GO Annotations indirect mature

microRNAs (118):
hsa-miR-4680-3p, hsa-miR-4494, hsa-miR-6817-5p, hsa-miR-92a-3p, hsa-miR-5693, hsa-miR-4762-3p, hsa-miR-4505, hsa-miR-937-3p, hsa-miR-612, hsa-miR-548s, hsa-miR-3065-5p, hsa-miR-8060, hsa-miR-7162-3p, hsa-miR-3609, hsa-miR-1180-3p, hsa-miR-5590-3p, hsa-miR-4318, hsa-miR-520h, hsa-miR-570-5p, hsa-miR-6513-5p, hsa-miR-1285-3p, hsa-miR-26b-5p, hsa-miR-6849-3p, hsa-miR-196a-3p, hsa-miR-222-3p,
hsa-miR-4786-5p, hsa-miR-7114-5p, hsa-miR-135b-5p, hsa-let-7b-5p, hsa-miR-493-3p, hsa-miR-3138, hsa-miR-939-3p, hsa-miR-3160-3p, hsa-miR-450b-3p, hsa-miR-889-5p, hsa-miR-188-3p, hsa-miR-6895-3p, hsa-miR-5787, hsa-miR-3187-5p, hsa-miR-3151-3p, hsa-miR-6072, hsa-miR-3614-5p, hsa-miR-593-3p, hsa-miR-28-5p, hsa-miR-10b-5p, hsa-miR-8074, hsa-miR-15b-5p, hsa-let-7c-5p, hsa-miR-15a-5p, hsa-miR-149-5p,
hsa-miR-186-5p, hsa-miR-135a-5p, hsa-miR-708-5p, hsa-miR-548ah-5p, hsa-miR-6891-3p, hsa-miR-4427, hsa-miR-499b-5p, hsa-miR-143-5p, hsa-miR-22-3p, hsa-miR-4768-3p, hsa-miR-6499-3p, hsa-miR-5699-3p, hsa-miR-6811-3p, hsa-miR-6728-5p, hsa-miR-520g-3p, hsa-miR-4284, hsa-miR-4700-5p, hsa-miR-1207-3p, hsa-miR-1283, hsa-miR-3190-5p, hsa-miR-142-5p, hsa-miR-339-5p, hsa-miR-340-5p, hsa-miR-769-5p, hsa-miR-544b,
hsa-miR-769-3p, hsa-miR-3926, hsa-miR-5187-3p, hsa-miR-5089-5p, hsa-miR-548ba, hsa-miR-4800-5p, hsa-miR-4320, hsa-miR-3139, hsa-miR-10a-5p, hsa-miR-221-3p, hsa-miR-3652, hsa-miR-6818-3p, hsa-miR-195-5p, hsa-miR-6776-5p, hsa-miR-24-3p, hsa-miR-25-3p, hsa-miR-5189-5p, hsa-miR-4520-3p, hsa-miR-8089, hsa-miR-656-3p, hsa-miR-4433a-3p, hsa-miR-6860, hsa-miR-6842-3p, hsa-miR-6514-3p, hsa-miR-548ag,
hsa-miR-4769-3p, hsa-miR-6732-3p, hsa-miR-6847-3p, hsa-miR-16-5p, hsa-miR-548ai, hsa-miR-4667-5p, hsa-miR-1292-3p, hsa-miR-640, hsa-miR-4684-5p, hsa-miR-214-5p, hsa-miR-5589-5p, hsa-miR-6741-5p, hsa-miR-4421, hsa-miR-4731-5p, hsa-miR-4430, hsa-miR-661, hsa-miR-4330, hsa-miR-330-3p
